Organism: Homo sapiens
Source: ChEA3 tissue library, colon
Content: genes co-expressed with the factor in samples of this tissue

Co-expressed genes (300):
WDR88, TAS2R5, RP4-796I17.5, FTLP8, CTC-493P15.2, HSPE1P2, RPL31P58, FHP1, SERPINH1P1, SNRPGP10, ABCG4, GABRG1, CTD-2528L19.3, CCT4P2, AL161905.1, ZNF214, DUX4, DAP3P1, TUBB8P10, CYP2T3P, COX5BP6, DEFB123, RP11-451O13.1, DEFA9P, RP11-145A3.4,
ATP1B3P1, RP11-744H18.1, C1QBPP1, OR4N5, AC068538.2, RP11-960H2.1, RP11-140I16.2, RP11-552J9.9, FTLP19, SRIP3, PRELID3BP5, CSNK1A1P3, AC012354.8, AC013467.1, RPL17P43, AC009541.1, OR10B1P, OR4P1P, RP1-102G20.4, RP11-780M14.1, AC144838.3, OR2T33, MICOS10P2, AC019185.2, RP11-1110J8.1,
OR56A4, RP11-90D4.4, OR4K15, FSCB, AC136352.2, ERMARD, SEC11B, OR7E125P, CIR1P1, TUBAP1, MAN1A2P1, OR4A21P, SFTPC, ZNF859P, RP13-13A3.1, BOLA3P2, MIOXP1, DASS-161H22.6, NPM1P17, CTD-2557P19.4, RP11-211N8.6, KHDC1P1, WBP1LP1, RPL12P6, RP11-294C11.8,
RPS20P21, RP11-101E19.8, TPT1P1, RP11-583F24.5, FMO6P, NHP2P2, NHLRC1, CH17-60O17.4, IGKV1D-22, AC018880.1, IGHV1OR15-6, NEK2P4, BMPR1AP1, ZAR1, AC092646.1, AC016734.2, AC087163.2, RP11-262D11.2, CIAO2AP2, FKBP4P6, TRBV11-3, AC092638.1, IPMKP1, OR6K1P, RP11-56M3.1,
RP11-293A21.2, RP11-312J18.5, FNDC8, RP11-374M1.10, RP11-248J23.7, HNRNPA1P1, ZNF603P, CH17-262O2.1, RP11-27M5.1, RP11-266L9.4, VDAC1P2, RP11-347H15.5, RP11-486O13.5, RP11-521A24.1, RP11-554D14.4, RP11-351I21.6, RP11-231I13.2, PHOX2A, AC007790.4, TMEFF2, TRBV11-1, RP4-725G10.3, PIERCE2, AK4P6, CH17-128G5.1,
GGT2P, RP11-19G24.1, HSPE1P8, LONRF2P2, ZNF729, WFDC6, CTC-523E23.10, OR2AT1P, IGLV11-55, SPO11, RP11-104C4.6, RP11-588L15.1, TRDV1, OR7E59P, RPS15AP24, RP4-801G22.2, SERBP1P6, RP11-201K10.3, ZNF613, KRTAP13-2, RP11-637O19.3, POLR3B, AC007389.2, FO538757.2, PABPN1L,
GGT4P, CENPS, DIMT1, CNGB3, BORCS7-ASMT, CLK2P1, SCGB3A1, FNDC9, AADACL3, OPN4, MEP1AP4, CLPS, TPM3P2, BORA, DRD4, AK4P1, NPAP1P4, NPAS1, RP11-570P14.1, DAP3P2, AC004951.5, RP11-548K12.1, AC105052.1, PIH1D2, RP1-144F13.4,
AC007908.1, HDGFP1, KLKP1, CRYBB3, HNRNPA1P13, NDRG3, RP11-384B12.2, KRT35, MTCO1P46, GGTLC2, ELOCP19, IL17D, VTI1BP1, C3orf49, PRPF38A, GPRASP2, HNRNPA1P37, AP000705.8, RSL24D1P9, SUB1P1, LYZL1, RP11-20O24.4, RBPJP6, MTERF4, CTD-2315A10.2,
HNRNPCP8, PARD6A, RP11-54F2.1, KRT18P45, AL138479.3, MRPS14, RP11-582E3.4, ST13P10, ADH5P4, CTD-3074O7.11, RP11-257K9.8, RPL5P4, ZNF30, ZNF496, ACTR8, AC021876.4, IL13, MAP3K7, GRIP1, PPIAP13, FTLP15, KRT18P2, RPS24P8, CTD-2290C23.2, IGHV1-68,
AP000295.9, PSMC1P9, TIMCCP1, CCKAR, OR7E55P, RPS2P55, HMGB1P41, VTI1BP2, UBQLN3, RPL7P29, NAA11, CTD-2331H12.8, CSTF3, FRG1JP, IGHVII-26-2, KRT16P6, IGSF11, RP5-1028K7.3, SPANXB1, FAM186B, CYP4F30P, FAM133DP, ARMCX6, MCTS2, RP11-324J13.1,
CTAGE11P, TERF1P3, AC008694.2, RPS3AP4, RP11-557C9.1, CBX3P2, RPL10L, GTF2F2, CHD1L, RP9, RPS15AP11, AQP4, PRDX3P4, CMTM5, NFXL1, CSNK1A1L, ADGRF5P1, RPL19P21, ATP5PBP6, RP11-309P22.1, SLC25A39P1, ADH5P3, RP11-325P15.2, NAPSA, AC022210.2,
MRPS9, ZNF3, AGPAT5, RP11-812E19.9, RP11-554D14.2, RP11-112N19.2, MRM2, TNPO3, MLLT10, ABCA11P, OR7E12P, PCOTH, KRABD4, TMTC4, RNASEH2A, RPS6P25, ARMCX7P, RPS26P47, ZNF202, BGLAP, WDR75, RP11-410C4.1, RPS24P17, HMGCLL1, CARM1LP

Transcription factor: ZSCAN9 (zinc finger and SCAN domain containing 9)
